Bubalus quarlesi: curated Gene Ontology annotations
Source: UniProt-GOA
Evidence codes: ISS sequence or structural similarity

mitochondrial inner membrane (cellular component, GO:0005743)
- MT-CYB (Cytochrome b): located in, ISS
